# TG(18:3(6Z,9Z,12Z)/18:1(11Z)/18:4(6Z,9Z,12Z,15Z))

Organism: Homo sapiens
Source: Harmonizome dataset HMDB Metabolites of Enzymes
Set type: metabolite
Association: protein-metabolite associations by manual literature curation
Measurement: association by literature curation

Genes (34):
APOA1, APOA4, APOA5, APOB, APOC3, APOE, CD36, CEL, CES1, CETP, CPT1A, CPT1B, CPT2, DGAT1, DGAT2, LIPA, LIPC, LIPE, LIPF, LIPG, LPL, MGLL, MOGAT1, MOGAT2, MOGAT3,
MTTP, P4HB, PLB1, PNLIP, PNLIPRP1, PNLIPRP2, PNPLA3, PNPLA4, SLC27A1

Link: http://www.hmdb.ca/metabolites/HMDB52979
